microRNA set: ion transmembrane transport
Species: Mus musculus
Database: miEAA, miRPathDB GO Biological process mature

microRNAs (8):
- mmu-miR-3097-5p
- mmu-miR-1b-3p
- mmu-miR-412-3p
- mmu-miR-151-5p
- mmu-miR-488-3p
- mmu-miR-669g
- mmu-miR-471-3p
- mmu-miR-1983
